Transcription factor: TBF1 (Tbf1p)
Species: Saccharomyces cerevisiae
Database: TFLink, small-scale evidence

Targets (3):
- ARX1 (putative hydrolase): chromatin immunoprecipitation assay,reverse transcription pcr [GTRD,Yeastract]; PMID 28158860, 27924024, 24170807
- DBP7 (putative ATP-dependent RNA helicase): chromatin immunoprecipitation array,chromatin immunoprecipitation assay,reverse transcription pcr [GTRD,Yeastract]; PMID 28158860, 27924024, 20231876, 24170807
- PFK26 (6-phosphofructo-2-kinase): fluorescence microscopy [Yeastract]; PMID 26082499, 24170807
